# positive regulation of stem cell differentiation

Organism: Xenopus tropicalis
Source: Gene Ontology annotations
Aspect: biological process
Evidence codes: ISS sequence or structural similarity

Any process that activates or increases the frequency, rate or extent of stem cell differentiation.

Genes annotated directly (1):
- rbm24 (RNA binding motif protein 24): acts upstream of or within, ISS

Identifier: GO:2000738
Parent terms: is a positive regulation of cell differentiation; is a regulation of stem cell differentiation
Regulates: positively regulates stem cell differentiation
